GO term: selenol Se-methyltransferase activity
Species: Homo sapiens
Database: Gene Ontology annotations
Description: Catalysis of the reaction: R + Se-Adenosylselenomethionine = CH3-R + Se-Adenosyl-L-selenohomocysteine.
Identifier: GO:0098603
Parent terms: is a methyltransferase activity
Aspect: molecular function
Evidence codes: IEA electronic annotation

Genes annotated directly (1):
- HNMT (histamine N-methyltransferase): enables, IEA
